high-affinity sodium:dicarboxylate symporter activity
Mus musculus, Gene Ontology annotations

Enables the transfer of a solute or solutes from one side of a membrane to the other according to the reaction: dicarboxylate(out) + Na+(out) = dicarboxylate(in) + Na+(in). In high-affinity transport the transporter is able to bind the solute even if it is only present at very low concentrations.

Identifier: GO:0015362
Synonyms: high affinity sodium:dicarboxylate symporter activity
Parent terms: is a sodium:dicarboxylate symporter activity
Aspect: molecular function
Evidence codes: IDA direct assay

Genes annotated directly (1):
- Slc13a3 (solute carrier family 13 (sodium-dependent dicarboxylate transporter), member 3): enables, IDA PMID:11287335
